Organism: Homo sapiens
Source: Probes & Drugs

Targets (4):
- CA1 (carbonic anhydrase 1): biochemical pActivity 5.12
- CA12 (carbonic anhydrase 12): biochemical pActivity 7.86
- CA2 (carbonic anhydrase 2): biochemical pActivity 7.07
- CA9 (carbonic anhydrase 9): biochemical pActivity 8.12

Compound: PD181883
